# tubulin-glutamic acid ligase activity

Organism: Rattus norvegicus
Source: Gene Ontology annotations
Aspect: molecular function
Evidence codes: IBA biological aspect of ancestor; IEA electronic annotation; ISO sequence orthology; ISS sequence or structural similarity

Catalysis of the posttranslational transfer of one or more glutamate residues to the gamma-carboxyl group(s) of one or more specific glutamate residues on a tubulin molecule.

Genes annotated directly (4):
- Tpgs1 (tubulin polyglutamylase complex subunit 1): enables, IBA; ISO
- Ttll7 (tubulin tyrosine ligase like 7): enables, IEA; ISO
- Ttll9 (tubulin tyrosine ligase like 9): enables, ISS; IBA; IEA; ISO
- Ttll2 (tubulin tyrosine ligase like 2): enables, IBA; IEA

Genes annotated directly: enables, IBA; IEA; ISO (6):
Ttll6, Ttll13, Ttll4, Ttll1, Ttll5, Ttll11

Identifier: GO:0070740
Synonyms: tubulin glutamylase activity; tubulin-glutamate ligase activity
Parent terms: is a protein-glutamic acid ligase activity
